Disease: severe COVID-19
Species: Xenopus laevis
Database: Alliance of Genome Resources disease annotations
Description: A COVID-19 that is characterized by any of (1) Oxygen saturation < 90% on room air, (2) Respiratory rate > 30 breaths/min in adults and children > 5 years old, ≥ 60 breaths/min in children < 2 months old, ≥ 50 in children 2–11 months old, and ≥ 40 in children 1–5 years old, or (3) signs of severe respiratory distress (accessory muscle use, inability to complete full sentences, and, in children, very severe chest wall indrawing, grunting, central cyanosis, or presence of any other general danger signs.
Identifier: DOID:0081013
Synonyms: severe COVID19; severe SARS-CoV-2 infection
Parent terms: is a COVID-19
Evidence codes: IEA electronic annotation

Associated genes (6):
- gc.S (group-specific component (vitamin D binding protein) S homeolog): implicated via orthology, IEA based on GC (Hsa)
- tlr3.L (toll like receptor 3 L homeolog): implicated via orthology, IEA based on TLR3 (Hsa)
- tlr7.L (toll like receptor 7 L homeolog): marker via orthology, IEA based on TLR7 (Hsa)
- tlr8.L (toll like receptor 8 L homeolog): marker via orthology, IEA based on TLR8 (Hsa) | implicated via orthology, IEA based on TLR8 (Hsa)
- vdr.L (vitamin D receptor L homeolog): implicated via orthology, IEA based on VDR (Hsa)
- vdr.S (vitamin D receptor S homeolog): implicated via orthology, IEA based on VDR (Hsa)
